# signaling receptor binding

Organism: Bos taurus
Source: Gene Ontology annotations
Aspect: molecular function
Further genes annotated only to more specific terms: 669
Evidence codes: IBA biological aspect of ancestor; IDA direct assay; IEA electronic annotation; IMP mutant phenotype; IPI physical interaction; ISA sequence alignment; ISS sequence or structural similarity

Binding to one or more specific sites on a receptor molecule, a macromolecule that undergoes combination with a hormone, neurotransmitter, drug or intracellular messenger to initiate a change in cell function.

Genes annotated directly (12):
- RASA1 (RAS p21 protein activator 1): enables, IEA; ISS
- SRPX2 (sushi repeat containing protein X-linked 2): enables, ISS; IBA
- DPP4 (dipeptidyl peptidase 4): enables, ISS
- FKBP1B (FKBP prolyl isomerase 1B): enables, ISA PMID:12508222
- LTF (lactotransferrin): enables, IMP PMID:15226301
- NPPC (natriuretic peptide C): enables, ISS; IEA
- TGFB2 (transforming growth factor beta 2): enables, ISS
- HRG (histidine rich glycoprotein): enables, IEA; ISS (occurs in cell surface; has input heparan sulfate; occurs in endothelial cell)
- PLG (plasminogen): enables, IPI with IGF2R PMID:20028034; IBA
- ANG (angiogenin, ribonuclease, RNase A family, 5): enables, IDA PMID:2025295
- ADIPOQ (adiponectin, C1Q and collagen domain containing): enables, ISS
- DMTN (dematin actin binding protein): enables, ISS; IEA

Genes annotated directly: enables, IEA (127):
- ABCA1 (ATP binding cassette subfamily A member 1)
- ABCA12 (ATP binding cassette subfamily A member 12)
- AGRP (agouti related neuropeptide)
- AMH (anti-Mullerian hormone)
- AMN (amnion associated transmembrane protein)
- ANGPT1 (angiopoietin 1)
- APOA1 (apolipoprotein A1)
- APOA2 (apolipoprotein A2)
- APOE (apolipoprotein E)
- AR (androgen receptor)
- ARRB1 (arrestin beta 1)
- ARRB2 (arrestin beta 2)
- ASIP (agouti signaling protein)
- BAG6 (BAG cochaperone 6)
- BBS1 (Bardet-Biedl syndrome 1)
- BDNF (brain derived neurotrophic factor)
- C1QTNF2 (C1q and TNF related 2)
- CDH5 (cadherin 5)
- CSNK2B (casein kinase 2 beta)
- DDX54 (DEAD-box helicase 54)
- DNAJA3 (DnaJ heat shock protein family (Hsp40) member A3)
- DNAJB11 (DnaJ heat shock protein family (Hsp40) member B11)
- EDA (ectodysplasin A)
- EDN1 (endothelin 1)
- EPHB2 (EPH receptor B2)
- ERBB2 (erb-b2 receptor tyrosine kinase 2)
- ERBIN (erbb2 interacting protein)
- F2R (coagulation factor II thrombin receptor)
- FGA (fibrinogen alpha chain)
- FGB (fibrinogen beta chain)
- FGG (fibrinogen gamma chain)
- FN1 (fibronectin 1)
- GBA1 (glucosylceramidase beta 1)
- GDF11 (growth differentiation factor 11)
- GJA1 (gap junction protein alpha 1)
- GLA (galactosidase alpha)
- GLMN (glomulin, FKBP associated protein)
- HCST (hematopoietic cell signal transducer)
- HNF4A (hepatocyte nuclear factor 4 alpha)
- IL17RC (interleukin 17 receptor C)
- INHA (inhibin subunit alpha)
- INHBA (inhibin subunit beta A)
- IRS1 (insulin receptor substrate 1)
- ITGA5 (integrin subunit alpha 5)
- ITPRID2 (ITPR interacting domain containing 2)
- IZUMO1 (izumo sperm-oocyte fusion 1)
- JAK2 (Janus kinase 2)
- KNG1 (kininogen 1)
- LAMA1 (laminin subunit alpha 1)
- LAMA2 (laminin subunit alpha 2)
- LAMA3 (laminin subunit alpha 3)
- LAMA4 (laminin subunit alpha 4)
- LAMA5 (laminin subunit alpha 5)
- LBP (lipopolysaccharide binding protein)
- LRIG2 (leucine rich repeats and immunoglobulin like domains 2)
- LRP6 (LDL receptor related protein 6)
- LRRC4B (leucine rich repeat containing 4B)
- MAP3K7 (mitogen-activated protein kinase kinase kinase 7)
- MBL2 (mannose binding lectin 2)
- MCHR1 (melanin concentrating hormone receptor 1)
- MSN (moesin)
- MSTN (myostatin)
- NCOA2 (nuclear receptor coactivator 2)
- NGF (nerve growth factor)
- NOL3 (nucleolar protein 3)
- NPFF (neuropeptide FF-amide peptide precursor)
- NPPA (natriuretic peptide A)
- NPPB (natriuretic peptide B)
- NRG1 (neuregulin 1)
- NRG2 (neuregulin 2)
- NRIP1 (nuclear receptor interacting protein 1)
- NTF3 (neurotrophin 3)
- NTF4 (neurotrophin 4)
- NTN3 (netrin 3)
- PARK7 (Parkinsonism associated deglycase)
- PDGFRB (platelet derived growth factor receptor beta)
- PLAUR (plasminogen activator, urokinase receptor)
- POMC (proopiomelanocortin)
- PRTN3 (proteinase 3)
- PSMC5 (proteasome 26S subunit, ATPase 5)
- PSPN (persephin)
- PTPRC (protein tyrosine phosphatase receptor type C)
- RAB8B (RAB8B, member RAS oncogene family)
- REN (renin)
- RIPK2 (receptor interacting serine/threonine kinase 2)
- RND1 (Rho family GTPase 1)
- RSPO1 (R-spondin 1)
- RSPO3 (R-spondin 3)
- SEMA3G (semaphorin 3G)
- SEMA4D (semaphorin 4D)
- SERPINE2 (serpin family E member 2)
- SLIT2 (slit guidance ligand 2)
- SMARCD3 (SWI/SNF related, matrix associated, actin dependent regulator of chromatin, subfamily d, member 3)
- SSTR3 (somatostatin receptor 3)
- STAT3 (signal transducer and activator of transcription 3)
- STRAP (serine/threonine kinase receptor associated protein)
- SYK (spleen associated tyrosine kinase)
- TESPA1 (thymocyte expressed, positive selection associated 1)
- TLR6 (toll like receptor 6)
- TNFSF10 (TNF superfamily member 10)
- TNFSF14 (TNF superfamily member 14)
- TNFSF18 (TNF superfamily member 18)
- TRAF3IP2 (TRAF3 interacting protein 2)
- TRDN (triadin)
- TRPC1 (transient receptor potential cation channel subfamily C member 1)
- TSPAN9 (tetraspanin 9)
- VTCN1 (V-set domain containing T cell activation inhibitor 1)
- WNT1 (Wnt family member 1)
- WNT10A (Wnt family member 10A)
- WNT10B (Wnt family member 10B)
- WNT11 (Wnt family member 11)
- WNT16 (Wnt family member 16)
- WNT2 (Wnt family member 2)
- WNT2B (Wnt family member 2B)
- WNT3 (Wnt family member 3)
- WNT3A (Wnt family member 3A)
- WNT4 (Wnt family member 4)
- WNT5A (Wnt family member 5A)
- WNT5B (Wnt family member 5B)
- WNT6 (Wnt family member 6)
- WNT7A (Wnt family member 7A)
- WNT7B (Wnt family member 7B)
- WNT8A (Wnt family member 8A)
- WNT8B (Wnt family member 8B)
- WNT9A (Wnt family member 9A)
- WNT9B (Wnt family member 9B)
- ZDHHC17 (zinc finger DHHC-type palmitoyltransferase 17)

Genes annotated directly: enables, IBA (42):
- SCT (secretin)
- FCN1 (ficolin 1)
- LOC504295 (butyrophilin-like protein 1-like)
- LOC512672 (major histocompatibility complex, class I)
- ANGPTL6 (angiopoietin like 6)
- BEX3 (brain expressed X-linked 3)
- PDZK1 (PDZ domain containing 1)
- CNPY4 (canopy FGF signaling regulator 4)
- LOC101904377 (beta-glucuronidase-like)
- PKD2 (polycystin 2, transient receptor potential cation channel)
- E1BI37
- SRMS (src-related kinase lacking C-terminal regulatory tyrosine and N-terminal myristylation sites)
- RSPO4 (R-spondin 4)
- BEX5 (brain expressed X-linked 5)
- IGFL1 (IGF like family member 1)
- BoLA (major histocompatibility complex, class I, A)
- PIK3IP1 (phosphoinositide-3-kinase interacting protein 1)
- NPVF (neuropeptide VF precursor)
- LYN (LYN proto-oncogene, Src family tyrosine kinase)
- WIF1 (WNT inhibitory factor 1)
- HAP1 (huntingtin associated protein 1)
- CNPY3 (canopy FGF signaling regulator 3)
- PTK6 (protein tyrosine kinase 6)
- HGF (hepatocyte growth factor)
- TENM1 (teneurin transmembrane protein 1)
- FYN (FYN proto-oncogene, Src family tyrosine kinase)
- P13753
- BTN1A1 (butyrophilin subfamily 1 member A1)
- GIPC2 (GIPC PDZ domain containing family member 2)
- THPO (thrombopoietin)
- ILK (integrin linked kinase)
- MOG (myelin oligodendrocyte glycoprotein)
- LOC767968 (brain expressed X-linked 2)
- NXPH2 (neurexophilin 2)
- HCK (HCK proto-oncogene, Src family tyrosine kinase)
- MPP1 (MAGUK p55 scaffold protein 1)
- P13752
- FRK (fyn related Src family tyrosine kinase)
- NXPH4 (neurexophilin 4)
- TENM3 (teneurin transmembrane protein 3)
- CD276 (CD276 molecule)
- A0A3Q1M4A5

Genes annotated directly: enables, IBA; IEA (9):
GIPC1, NXPH1, NHERF1, BANK1, PLA2G1B, NXPH3, NHERF2, TYROBP, SRC

Genes annotated directly: enables, IEA; IBA (4):
ANGPTL1 NRG3 RARRES2 TIGIT

Identifier: GO:0005102
Parent terms: is a protein binding
Child terms with annotated genes: G protein-coupled receptor binding (219); Notch binding (17); patched binding (6); receptor tyrosine kinase-like orphan receptor binding (1); scavenger receptor binding (1); cytokine receptor binding (237); insulin receptor binding (10); insulin-like growth factor receptor binding (7); ErbB-2 class receptor binding (1); integrin binding (78); aryl hydrocarbon receptor binding (6); benzodiazepine receptor binding (2); semaphorin receptor binding (21); receptor tyrosine kinase binding (43); acetylcholine receptor binding (6); receptor serine/threonine kinase binding (15); apolipoprotein receptor binding (3); immunoglobulin receptor binding (5); glutamate receptor binding (18); Toll-like receptor binding (7); neuropilin binding (10); RIG-I binding (1); neurexin family protein binding (9); MHC protein binding (17); T cell receptor binding (5); CD4 receptor binding (5); CD8 receptor binding (1); peroxisome proliferator activated receptor binding (3); ErbB-3 class receptor binding (3); natural killer cell lectin-like receptor binding (14); ephrin receptor binding (17); Roundabout binding (5); RAGE receptor binding (6); GABA receptor binding (9); hormone receptor binding (21); lipoprotein particle receptor binding (17); growth factor receptor binding (94); receptor-receptor interaction (3); neuroligin family protein binding (2); transferrin receptor binding (2); leptin receptor binding (3); netrin receptor binding (2)
